Organism: Homo sapiens
Source: Enrichr library Rummagene signatures
Set type: gene sets mined from supplementary tables of open-access papers
Resource: https://rummagene.com/

Labelled down (88):
SNX9, SPIRE1, NT5E, IL3, HNF1B, RDH10, CD83, ELAPOR1, TNFRSF9, NFAT5, PTGS2, SGPP2, IKZF4, CLNK, LGALSL, DUSP4, CXCL13, TNFSF4, MTSS1, NR4A3, GRAMD1B, IL1A, DUSP2, SEMA4A, XCL1,
EGR2, CRTAM, PLAGL2, ABAT, FCER1G, CCL22, IGF1, PTGIR, CD82, MBOAT7, ZC3H12B, MYO1D, EDARADD, BCL2L11, IFITM10, LTA, APBB2, PTGFRN, ID3, GNG4, VDR, TGIF1, GNG8, REPS1, ARHGAP31,
PHEX, CLIC5, JARID2, REL, PLEKHA7, MICAL2, NR4A1, LRRC32, APP, SH2D2A, GRAMD4, PDGFA, CRLF2, ZSWIM6, PPARG, PLEKHA1, NAPSA, TSPAN2, FGGY, NTRK1, XCL2, ATP6V0A1, RGCC, SMOX, CAVIN3,
NR4A2, MLLT11, POU2AF1, CD109, ZBTB32, TIE1, TRAF1, RHOB, ZNF704, SUOX, XYLT2, RGS16, SH3BGRL2

Gene list: PMC4623162-NIHMS62964-supplement-Supplementary Table 7.xlsx-CD2 Response DOWN-CD2 Response DOWN
Study: PMC4623162
